NORDEFRIN
Homo sapiens, DGIdb

Targets (5):
- APEX1 (apurinic/apyrimidinic endodeoxyribonuclease 1): DTC
- KDM4E (lysine demethylase 4E): DTC
- MAPT (microtubule associated protein tau): DTC
- POLK (DNA polymerase kappa): DTC
- RECQL (RecQ like helicase): DTC
